# states

Organism: Homo sapiens
Source: Harmonizome dataset GeneRIF Biological Term Annotations
Set type: biological term
Association: gene-biological term associations from literature-supported statements describing functions of genes
Measurement: association by literature curation

Genes (399):
ZC3H12A, MECP2, PTGS2, PPARGC1A, SIRT1, LHCGR, PDK4, SREBF1, F5, MTHFR, SIVA1, SSB, HSPB1, APOB, CD163, CYP1B1, ZEB1, APOE, LCK, TOLLIP, TRPC6, APOA1, VCAM1, SEMA6B, DAB2,
FABP6, TGFA, EGLN1, CACNA1H, GLS, TIMM50, AURKB, KDM5D, FABP1, MAP2K6, OLIG2, GH1, SERPINE1, CCN2, SUOX, TP53, KHDC3L, IL1RN, TRPM8, CD36, TREM2, OGA, SLC26A7, CUBN, THOP1,
LRP2BP, KRAS, MTM1, MAP3K5, ITGB2, LRRK2, EFNB1, FGF21, RHO, HTR2C, DCK, ETF1, ANGPTL4, MLH1, FTO, GATA2, NOS1, ALAS2, BDNF, B2M, ICAM3, NPR1, GIGYF2, BCHE, CFTR,
MIR16-1, ESR1, RBAK, DNMT3A, NOD2, KLF5, RYR1, NBN, MIR181A1, GCH1, MCPH1, APP, UCP3, CDKN1B, RBMX, KIF2B, TACR1, SLC4A1, ASIC1, CHST6, KLF2, GRIN1, OLIG1, TRPA1, PLXDC1,
SERPINA1, JAK2, S100A10, AKT1, HTR1B, EDN1, ATP2A3, CCNT1, DDX4, HRAS, CTNNA1, CRHR1, STMN1, DNAJB6, MTNR1B, MAP2K5, METAP2, VDR, LALBA, FXYD1, PGR, TRPV1, SRC, SQSTM1, ROR2,
CYBA, SLC23A2, PKLR, SNCB, CREBBP, TRAF6, EGFR, NAMPT, AGTR1, PTHLH, SELP, C9orf72, SCNN1G, GJC1, ATXN3, REPIN1, BDKRB2, GBA1, IFNGR1, HSP90AA1, CNR1, PHLPP1, MAPRE3, UMPS, PRKN,
IFNG, MYO6, APOA5, VEGFA, HRG, GDNF, ITGB3, TES, SERPINB3, C1QTNF1, UHRF1, MICA, SOD1, TOP1, FGF1, EDNRB, NES, LOXL1, ICAM1, NGFR, APLN, KCNJ11, SOD2, SLC46A1, ADAMTS13,
FAAH, MSH2, MTNR1A, KCNJ2, KCNH2, IAPP, OPRM1, F8, NUCB2, IGF2, MYOC, RAB5B, COMT, HMOX1, SNCG, BRCA2, POU2F1, IL13, SLC15A1, OPRD1, CCR5, EDNRA, PGLYRP1, SLC2A3, PMP22,
C4A, TLR3, CXCR5, UCP2, C4B, GLS2, LDLR, ITGB1, ABCB6, BLVRB, MMP1, NF1, MAP2K1, BSG, HBA1, F2, SP7, MTOR, SNRPN, P2RY12, ARNT, CHM, MAPK8, FOXP3, AGO2,
SCN4A, LEP, TOP2A, ITGA2B, LYZ, CSF1, ABCB1, ADAM33, DUSP4, IL6, SOD3, ADRB2, SERPINA7, FBP1, GRIA1, BPTF, CIB1, VDAC1, GYPA, INS, UGT1A9, CDK9, PCSK9, FUT3, BTBD9,
ARF6, PCOLCE, VWF, UGT1A1, TNFSF11, NFKB1, ABCC8, ATP2A2, KCNA5, CRYBB1, MED1, ISG15, CLCN5, ITGA5, GP1BA, NOD1, DNMT3B, KIF1A, ASPN, MIR98, HSD11B1, RGS4, MSH6, CHGA, HIF1A,
GJA1, BAX, PDIA3, RPS6KB1, GCK, SLC40A1, GDF15, SPI1, PON1, ATP12A, S100B, HK2, HCK, PINK1, GLRA1, MPL, LCN1, TTR, SLC6A4, SELENOP, PTH1R, SLC18A3, LTBP2, NBR1, HSPA8,
THRB, MEIS1, PRNP, H4C16, NIFK, UCP1, TIMP3, CYP3A4, PNP, IL15, IDO1, TNK2, GSN, TGFB1, LECT2, IL4, HAMP, GMPR2, DLK1, ARID2, CA2, CDKN2A, SIGLEC1, TGFBR3, PGRMC1,
EZR, PAX2, ABCC2, ATP7A, SCN9A, LPL, SNCA, PHB1, PARN, TAPBP, SLC5A1, PAM, TF, ZEB2, DDX3X, MAP3K11, YAP1, MEDAG, SELE, KDM4A, C1R, AHCY, ALB, JUND, THBS4,
MIF, AGXT, PML, ITGAL, RPTOR, MAPT, F3, CYP19A1, PLN, SCN5A, SLC2A1, ALK, UNG, PCDH15, TXN, TXNRD1, YBX1, TSLP, EPHA1, CDKN1A, IRS1, L3MBTL1, MIR15A, RCAN1, TACSTD2,
SMARCA4, HFE, MIR17HG, AVP, ATRIP, PTPN1, VCL, CLEC4E, UGT2B7, WNT5A, CASR, ALDH1A3, BRCA1, IL4R, LIPC, RIOX1, GATA3, PTK2, ERBB2, HCRT, MEN1, AIP, ADIPOQ, RECQL
